tRNA (cytidine) methyltransferase activity
Schizosaccharomyces pombe, Gene Ontology annotations

Catalysis of the reaction: S-adenosyl-L-methionine + tRNA = S-adenosyl-L-homocysteine + tRNA containing methylcytosine.

Identifier: GO:0016427
Synonyms: tRNA (cytosine) methyltransferase activity
Parent terms: is a tRNA methyltransferase activity; is a S-adenosylmethionine-dependent methyltransferase activity
Child terms with annotated genes: tRNA (cytidine-N5)-methyltransferase activity (3); tRNA (cytidine-N3)-methyltransferase activity (2); tRNA (cytidine(32)-2'-O-ribose)-methyltransferase activity (1); tRNA (cytidine(4)/adenine(4)-2'-O-ribose)-methyltransferase activity (1); tRNA (cytidine(34)-2'-O-ribose)-methyltransferase activity (1)
Aspect: molecular function
Evidence codes: IDA direct assay

Genes annotated directly (1):
- pmt1 (DNA methyltransferase): enables, IDA PMID:24711368

Further genes annotated to more specific terms (6):
- trm13 (tRNA 2'-O-methyltransferase Trm13)
- trm140 (tRNA (cytosine) methyltransferase)
- trm141 (actin binding methyltransferase)
- trm401 (tRNA (cytosine-5-)-methyltransferase)
- trm402 (tRNA (cytosine-5-)-methyltransferase)
- trm7 (tRNA 2'-O-ribose methyltransferase)
